# nuclear-transcribed mRNA catabolic process

Organism: Dictyostelium discoideum
Source: Gene Ontology annotations
Aspect: biological process
Evidence codes: IBA biological aspect of ancestor; IEA electronic annotation

The chemical reactions and pathways resulting in the breakdown of nuclear-transcribed mRNAs in eukaryotic cells.

Genes annotated directly (1):
- xrn1 (5'-3' exoribonuclease): involved in, IEA; IBA

Genes annotated directly: involved in, IEA (8):
- DDB_G0268186 (hypothetical protein)
- DDB_G0278757 (hypothetical protein)
- DDB_G0283063 (hypothetical protein)
- DDB_G0291328 (hypothetical protein)
- DDB_G0293614 (hypothetical protein)
- lsm1 (LSM domain-containing protein)
- lsm4 (LSM domain-containing protein)
- lsm7 (LSM domain-containing protein)

Genes annotated directly: involved in, IBA (10):
DDB_G0269278, DDB_G0270096, DDB_G0272997, DDB_G0276783, DDB_G0289921, DDB_G0291310, DG1091, mrt4, ncbp2, xrn2

Further genes annotated to more specific terms (36):
- capB (hypothetical protein)
- dcp2 (mRNA-decapping enzyme 2)
- DDB_G0268244 (hypothetical protein)
- DDB_G0269778 (cell differentiation family, Rcd1-like protein)
- DDB_G0271100 (hypothetical protein)
- DDB_G0271396 (hypothetical protein)
- DDB_G0271832 (hypothetical protein)
- DDB_G0272056 (NOT2/NOT3/NOT5 family protein)
- DDB_G0272470 (hypothetical protein)
- DDB_G0273137 (hypothetical protein)
- DDB_G0273617 (hypothetical protein)
- DDB_G0275005 (RING zinc finger-containing protein)
- DDB_G0275289 (cell differentiation family, Rcd1-like protein)
- DDB_G0277211 (DEAD/DEAH box helicase)
- DDB_G0280251 (hypothetical protein)
- DDB_G0281623 (eukaryotic initiation factor 4 gamma, middle domain-containing protein)
- DDB_G0283447 (hypothetical protein)
- DDB_G0284053 (hypothetical protein)
- DDB_G0284217 (CAF1 family protein)
- DDB_G0284577 (NOT2/NOT3/NOT5 family protein)
- DDB_G0285269 (CAF1 family protein)
- DDB_G0285377 (hypothetical protein)
- DDB_G0285991 (hypothetical protein)
- DDB_G0287243 (hypothetical protein)
- DDB_G0288241 (hypothetical protein)
- DDB_G0292240 (hypothetical protein)
- DDB_G0292692 (hypothetical protein)
- DG1040 (hypothetical protein)
- exosc10 (3'-5' exonuclease)
- magoh (mago nashi protein)
- ncbp1 (initiation factor eIF-4 gamma middle domain-containing protein)
- pan2 (WD40-like domain-containing protein)
- pan3
- pelo (eukaryotic release factor 1 family protein)
- smg1 (PIKK family protein kinase)
- upf1 (regulator of nonsense transcripts 1)

Identifier: GO:0000956
Synonyms: nuclear mRNA breakdown; nuclear mRNA catabolism; nuclear mRNA degradation
Parent terms: is a mRNA catabolic process
Child terms with annotated genes: nuclear-transcribed mRNA catabolic process, nonsense-mediated decay (12); nuclear-transcribed mRNA catabolic process, deadenylation-dependent decay (17); nuclear-transcribed mRNA poly(A) tail shortening (9); deadenylation-dependent decapping of nuclear-transcribed mRNA (6); nuclear-transcribed mRNA catabolic process, deadenylation-independent decay (3); nuclear-transcribed mRNA catabolic process, non-stop decay (2); nuclear-transcribed mRNA catabolic process, no-go decay (1); nuclear mRNA surveillance (10); histone mRNA catabolic process (1)
